Gene set: Zuclopenthixol
Species: Homo sapiens
Database: Harmonizome dataset DrugBank Drug Targets
Link: http://www.drugbank.ca/drugs/DB01624
Set type: drug
Association: protein-drug associations by manual literature curation
Measurement: association by literature curation

Genes (7):
- ADRA1A (adrenoceptor alpha 1A)
- ADRA2A (adrenoceptor alpha 2A)
- DRD1 (dopamine receptor D1)
- DRD2 (dopamine receptor D2)
- DRD5 (dopamine receptor D5)
- HRH1 (histamine receptor H1)
- HTR2A (5-hydroxytryptamine receptor 2A)
